Disease: autosomal dominant intellectual developmental disorder 1
Species: Mus musculus
Database: Rat Genome Database disease ontology annotations
Description: An autosomal dominant intellectual developmental disorder that has material basis in an autosomal dominant mutation of the MBD5 gene on chromosome 2q23.1.
Identifier: DOID:0070031
Synonyms: autosomal dominant mental retardation 1; autosomal dominant non-syndromic intellectual disability 1; intellectual disability, autosomal dominant 1; MBD5 associated neurodevelopmental disorder; MBD5-related condition; MRD1
Parent terms: is a autosomal dominant intellectual developmental disorder
Evidence codes: IMP mutant phenotype; ISO sequence orthology

Genes annotated directly (7):
- Cdh15 (cadherin 15): ISO from ClinVar PMID:25741868
- Cic (capicua transcriptional repressor): ISO from ClinVar PMID:25741868
- Gria1 (glutamate receptor, ionotropic, AMPA1 (alpha 1)): ISO from ClinVar PMID:25741868
- Mbd5 (methyl-CpG binding domain protein 5): IMP PMID:26942102; ISO from CTD; ISO from OMIM; 1 more
- Taok1 (TAO kinase 1): ISO from ClinVar PMID:25741868
- Wdfy3 (WD repeat and FYVE domain containing 3): ISO from ClinVar PMID:25741868
- Zmynd11 (zinc finger, MYND domain containing 11): ISO from ClinVar PMID:25741868
